Kinase: CSNK1E (casein kinase 1 epsilon)
Organism: Homo sapiens
Source: KEA3, HIPPIE library
Content: binding partners from HIPPIE

Interacting proteins (368):
FBN2, RPS16, BHLHE41, CACNG4, RORC, TNS2, BYSL, RPS4X, DVL2, KIF2A, HSP90AB1, PARP1, IGF2BP1, MASP1, CEP131, PEG10, AXIN1, HSPA8, FBXO7, KLHL22, NACA, GAPDH, NLRP1, MCC, KIFAP3,
HNRNPK, OFD1, UQCC1, WDR6, UBE2S, GTF3C1, PPP2R2A, JUN, PABPC1P2, TAOK1, CEP128, RBX1, RPS6, KRT90P, TUBA1C, PPP1R14A, YWHAB, PRDX2, PGAM5, RANBP9, HNRNPD, IRS4, TUBB2B, NTRK1, SERBP1,
SACK1D, AKAP9, STOX2, PSMC3, CRY2, RPS3A, DDB1, PPP2R5D, RCN2, PNO1, RIPK4, TRIM3, DDX3X, EEF2K, RPL18, SOCS3, HNRNPM, KLHDC3, FARP2, PER1, AXIN2, USP9Y, ALYREF, PSMC2, EIF3A,
PDE4DIP, ACACA, LRRK2, SCML1, CLTC, EIF3B, ZMYND8, HES1, AIFM1, FAM110C, DYNLL1, SPICE1, AHCYL1, PRKD2, UBR4, NPM1, FOXP2, RPL14, CCT4, ANKRD6, RASAL2, ATOH1, HNRNPU, LRRC59, NSUN2,
WDR5, TCP1, FAS, PPP5C, HSP90AA1, AIMP2, DCD, CCT6A, GTSE1, NOB1, CCDC6, SEC16A, SACK1B, PSMD3, RPL17, PPP6R3, RPL23A, SMARCD1, ELOB, PRMT5, YBX1, RPL24, RPL9, HNRNPA0, TRAF3,
PER2, RPL38, MIER1, HSPD1, MTMR4, TUBB4B, RPS15A, C1QBP, FUS, MRPL4, UNC45A, DDX21, PSMB5, CEP162, PER3, RPL11, DHX16, BAIAP2, CEP20, RPL35, LGALS3BP, XPO1, WWC1, UBR5, FAM110A,
MYL6, CCT7, DDX6, SFPQ, MCM3, DSC1, RPS13, SYNE1, MRE11, SEC13, ELOC, FLG2, RPL31, CADM4, RPS7, PABPC1, CORO1C, MYH9, MTA2, PPP2R5E, GAPVD1, RPS5, RPL27A, HNRNPF, RPS19,
WDR77, RPS4Y2, TRIM28, FAM199X, MCCC1, SLC25A5, DBNDD2, NHERF1, DCAF7, TEX264, DDX5, BID, DVL3, APP, H1-10, PTPRD, PRDX3, USP7, FBP1, CSNK1A1, CCT2, PTBP3, PCMT1, AKAP8, BMAL1,
RPL32, CEP290, PPP1CC, CCNA1, PSMD2, RPL5, PCBP2, ARHGEF1, BTBD1, DCAF16, PICALM, CSNK1D, SF3B3, CCDC61, RAD50, NXF2, UBD, USP39, RPL26, CCT3, LSM12, SLC25A6, BBS10, CUL2, SNX22,
S100A7, RPS27, RPS3, RPS8, ZNF618, ATP2A2, LPIN1, TRAF7, JAK3, EIF3D, RPL12, USP11, YWHAQ, FKBPL, EPRS1, RPS14, PSMA7, RPS24, RPS23, CLIP1, RPL23, CACNG5, DDX20, ANKRD52, MAPK9,
DELEC1, CTNND1, RBBP5, YWHAG, TP53, KAT7, FAM110B, HNRNPR, PRKDC, CAD, PPP2R1A, RORA, FBXW11, RPS20, DVL1, YWHAZ, BCR, RPL27, MDM2, ATAD3A, RPS26, RPL21, PRDX1, HNRNPL, OCLN,
CCT8, RPS29, CDC37, CTNNB1, CCT5, ZNF227, ATXN2L, GLI2, CRY1, RPS10, SYNCRIP, CTPS1, TIMM50, HMMR, PKM, RP2, CEP72, SNX24, CSNK1E, WDR90, TRA2A, DNAJC10, RAD54B, PPP1CA, ADAM22,
HSPA5, SRP14, RPL18A, TUFM, PRDX4, TAFAZZIN, VPS13B, EMD, YWHAH, PPM1B, ARHGAP22, SLC25A3, TIAM1, RNF43, MAVS, NR1D2, EEF2, DNAJA2, CAMKK1, NCOA3, RBM39, TNFRSF1A, APC, PCM1, NUFIP2,
RPL22, STK3, AHCYL2, DTD1, UBXN7, MCCC2, GFAP, ELAVL1, PRKAR2A, EWSR1, RPL37A, PSMB1, ERBIN, SGO2, RPS2, ANKRD49, RPL19, RPS11, USP34, MICU2, EEF1G, RPL13, RPLP2, CACNG2, VIM,
DNAJA1, FLNC, REST, BAG2, SAV1, HSPA9, PYCR3, SLC25A1, POTEF, FAU, NEFH, HSPH1, NUCLEOLIN, USP9X, RPL29, SKP1, CLOCK, KHDRBS1
